# Rap1b

Organism: Mus musculus
Source: miEAA, miRTarBase mature

microRNAs (3):
- mmu-miR-425-5p
- mmu-miR-758-3p
- mmu-miR-9-5p
